iModulon: SoxS
Species: Escherichia coli K-12
Database: iModulonDB, PRECISE 278
Regulator: SoxS
Function: Oxidative stress response
Category: Stress Response
Method: independent component analysis of RNA-seq profiles; genes with weights of opposite sign move in opposite directions

Genes (41):
- soxS (DNA-binding transcriptional dual regulator SoxS): weight +0.395
- nhoA (arylamine N-acetyltransferase): weight +0.204
- fumC (fumarase C): weight +0.192
- fpr (flavodoxin/ferredoxin-NADP(+) reductase): weight +0.171
- ydbK (putative pyruvate-flavodoxin oxidoreductase): weight +0.152
- sodA (superoxide dismutase (Mn)): weight +0.136
- yjjI (DUF3029 domain-containing protein YjjI): weight +0.130
- nfo (endonuclease IV): weight +0.117
- yeiI (putative sugar kinase YeiI): weight +0.113
- poxB (pyruvate oxidase): weight +0.108
- yggX (putative Fe(2(+))-trafficking protein): weight +0.106
- decR (DNA-binding transcriptional activator DecR): weight +0.104
- ybjC (DUF1418 domain-containing protein YbjC): weight +0.103
- inaA (putative lipopolysaccharide kinase InaA): weight +0.102
- rspA (mandelate racemase/muconate lactonizing enzyme family protein RspA): weight -0.101
- oxyR (DNA-binding transcriptional dual regulator OxyR): weight -0.101
- frvX (peptidase M42 family protein FrvX): weight +0.099
- yobH (uncharacterized protein YobH): weight +0.098
- mdlB (ABC transporter family protein MdlB): weight +0.095
- rspB (putative zinc-binding dehydrogenase RspB): weight -0.094
- mltC (membrane-bound lytic murein transglycosylase C): weight +0.091
- fldA (flavodoxin 1): weight +0.087
- nfsA (NADPH-dependent nitro/quinone reductase NfsA): weight +0.087
- mdtG (efflux pump MdtG): weight +0.084
- treF (cytoplasmic trehalase): weight +0.083
- mdlA (ABC transporter family protein MdlA): weight +0.082
- yaiA (protein YaiA): weight +0.080
- yhcN (DUF1471 domain-containing stress-induced protein YhcN): weight +0.079
- nepI (purine ribonucleoside exporter): weight +0.078
- aegA (putative oxidoreductase AegA): weight +0.077
- zwf (NADP(+)-dependent glucose-6-phosphate dehydrogenase): weight +0.072
- ymgA (putative two-component system connector protein YmgA): weight +0.069
- yjjW (putative glycyl-radical enzyme activating enzyme YjjW): weight +0.069
- rimK (ribosomal protein S6 modification protein): weight +0.068
- fldB (flavodoxin 2): weight +0.068
- ribA (GTP cyclohydrolase 2): weight +0.064
- cpsG (phosphomannomutase): weight +0.063
- ygfZ (folate-binding protein YgfZ): weight +0.062
- lipA (lipoyl synthase): weight +0.060
- lpxC (UDP-3-O-acyl-N-acetylglucosamine deacetylase): weight +0.059
- ariR (putative two-component system connector protein AriR): weight +0.058
